# DNA polymerase binding

Organism: Sus scrofa
Source: Gene Ontology annotations
Aspect: molecular function
Evidence codes: IBA biological aspect of ancestor; IEA electronic annotation

Binding to a DNA polymerase.

Genes annotated directly (3):
- FANCD2 (FA complementation group D2): enables, IBA; IEA
- CDT1 (chromatin licensing and DNA replication factor 1): enables, IBA
- RTEL1 (regulator of telomere elongation helicase 1): enables, IBA; IEA

Genes annotated directly: enables, IEA (13):
POLD2, NABP2, CDK2AP1, NHEJ1, PAXX, POLG2, SMARCA4, SMG6, NAT10, LONP1, ACD, PTGES3, FANCI

Identifier: GO:0070182
Parent terms: is a enzyme binding
